Organism: Mus musculus
Source: miEAA, GO Annotations indirect mature

microRNAs (11):
- mmu-let-7d-5p
- mmu-miR-124-3p
- mmu-miR-1a-3p
- mmu-miR-206-3p
- mmu-miR-30a-5p
- mmu-miR-30d-5p
- mmu-miR-34b-5p
- mmu-miR-381-3p
- mmu-miR-452-5p
- mmu-miR-495-3p
- mmu-miR-5101

microRNA set: regulation of collateral sprouting (GO:0048670)
